ClinVar Gene-Phenotype Associations
Organism: Homo sapiens
Source: Harmonizome
SNP-phenotype associations curated by ClinVar users from various sources

## Kohlschutter's syndrome
Genes: ROGDI

## Corticosterone methyloxidase type 1 deficiency
Genes: CYP11B2

## Ciliary dyskinesia, primary, 11
Genes: RSPH4A

## Immunodeficiency, X-Linked, with magnesium defect, Epstein-Barr virus infection, and neoplasia
Genes: MAGT1

## Deafness, autosomal dominant 48
Genes: MYO1A

## Autosomal recessive cutis laxa type 1B
Genes: EFEMP2

## Arthrogryposis renal dysfunction cholestasis syndrome
Genes: VPS33B

## Homocystinuria due to MTHFR deficiency
Genes: MTHFR

## X-linked mental retardation, syndromic, Claes-Jensen type
Genes: KDM5C

## Deafness, autosomal recessive 25
Genes: GRXCR1

## Purine-nucleoside phosphorylase deficiency
A combined T cell and B cell immunodeficiency that is a rare autosomal recessive metabolic disorder caused by a mutaion in the PNP gene and characterized mainly by decreased T-cell function. (Human Disease Ontology, DOID_5813)
Genes: PNP

## Blepharophimosis-ptosis-intellectual disability syndrome
Genes: UBE3B

## Congenital disorder of glycosylation type 1I
Genes: ALG2

## Platelet-activating factor acetylhydrolase deficiency
Genes: PLA2G7

## Oligodontia-colorectal cancer syndrome
Genes: AXIN2

## Ulna and fibula absence of with severe limb deficiency
Genes: WNT7A

## Charcot-Marie-Tooth disease, recessive intermediate d
Genes: COX6A1

## Mental retardation, autosomal recessive 13
Genes: TRAPPC9

## Adams-Oliver syndrome 5
Genes: NOTCH1

## UDPglucose-4-epimerase deficiency
Genes: GALE

## Mental retardation X-linked with cerebellar hypoplasia and distinctive facial appearance
Genes: OPHN1

## Deafness, autosomal recessive 79
Genes: TPRN

## Giant axonal neuropathy, autosomal dominant
Genes: DCAF8

## sporadic abdominal aortic aneurysm
Genes: COL11A1, FTL

## Common variable immunodeficiency 6
Genes: CD81

## Cerebellar ataxia and hypogonadotropic hypogonadism
Genes: RNF216

## Premature ovarian failure 9
Genes: HFM1

## Hemochromatosis type 2B
Genes: HAMP

## I cell disease
Mucolipidosis II (MLII) is a slowly progressive lysosomal disorder characterized by growth retardation, skeletal abnormalities, facial dysmorphism, stiff skin, developmental delay and cardiomegaly. (Orphanet Rare Disease Ontology, Orphanet_576)
Genes: GNPTAB

## MORM syndrome
Genes: INPP5E

